Disease: PROTEASOME-ASSOCIATED AUTOINFLAMMATORY SYNDROME 6
Species: Rattus norvegicus
Database: Rat Genome Database disease ontology annotations
Description: This disease is characterized by a proteasome-associated autoinflammatory syndrome with immunodeficiency.
Identifier: DOID:9008383
Synonyms: PRAAS6; PSMB9-RELATED CONDITION
Parent terms: is a proteasome-associated autoinflammatory syndrome
Evidence codes: ISO sequence orthology

Genes annotated directly (1):
- Psmb9 (proteasome 20S subunit beta 9): ISO from OMIM; ISO from ClinVar PMID:25741868
